5'-3' RNA helicase activity (GO:0032574)
Mus musculus, miEAA, GO Annotations indirect mature

microRNAs (4):
mmu-miR-15a-5p mmu-miR-3102-3p mmu-miR-743b-5p mmu-miR-3089-5p
